Organism: Mus musculus
Source: Gene Ontology annotations
Aspect: biological process
Evidence codes: IBA biological aspect of ancestor; IEA electronic annotation; IMP mutant phenotype; ISO sequence orthology; ISS sequence or structural similarity

Genes annotated directly (8):
- Cdhr2 (cadherin-related family member 2): involved in, IEA; ISO
- Ctns (cystinosis, nephropathic): involved in, ISO
- Ush1c (USH1 protein network component harmonin): involved in, IMP PMID:24725409; IEA; ISO
- Calml4 (calmodulin-like 4): involved in, ISS; IEA; ISO
- Myo7b (myosin VIIB): involved in, ISS; ISO
- Cdhr5 (cadherin-related family member 5): involved in, ISO
- Tmigd1 (transmembrane and immunoglobulin domain containing 1): acts upstream of or within, IMP PMID:33129760
- Anks4b (ankyrin repeat and sterile alpha motif domain containing 4B): involved in, IEA; ISS; IBA; ISO

GO term: brush border assembly
The aggregation, arrangement and bonding together of adjacent microvilli through the formation of Ca(2+)-dependent adhesion links between them, forming a brush border.
Identifier: GO:1904970
Synonyms: brush border formation
Parent terms: is a cellular component assembly
Child terms with annotated genes: intermicrovillar adhesion (2)
